Organism: Rattus norvegicus
Source: Gene Ontology annotations
Aspect: biological process
Evidence codes: IEP expression pattern; ISO sequence orthology; ISS sequence or structural similarity

Genes annotated directly (7):
- Adipoq (adiponectin, C1Q and collagen domain containing): involved in, IEP PMID:21684141
- Cd36 (CD36 molecule): involved in, ISS; ISO
- Cd36l1 (CD36 molecule like 1): involved in, ISS; ISO
- Hmgcs2 (3-hydroxy-3-methylglutaryl-CoA synthase 2): involved in, IEP PMID:16216487
- LOC134486712 (platelet glycoprotein 4-like): involved in, ISS; ISO
- Pparg (peroxisome proliferator-activated receptor gamma): involved in, IEP PMID:18304850
- Sell (selectin L): involved in, IEP PMID:20730605

GO term: response to linoleic acid
Any process that results in a change in state or activity of a cell or an organism (in terms of movement, secretion, enzyme production, gene expression, etc.) as a result of a linoleic acid stimulus.
Identifier: GO:0070543
Synonyms: response to linoleate
Parent terms: is a response to fatty acid
